# MP_ABNORMAL_DENDRITE_MORPHOLOGY

Organism: Mus musculus
Source: MSigDB 2026.2.Mm, Mammalian Phenotype Ontology

any structural anomaly of the highly branched tree-like process of a neuron that serves as a receptive field and conducts impulses toward the cell body

Members (242):
Acp2, Actl6b, Adap1, Adcy3, Adnp, Afg3l2, Agtpbp1, Ank3, Ankfy1, Apoe, Arcn1, Arf4, Arhgap33, Arhgap44, Arhgef6, Arhgef9, Atm, Atp9a, Atxn1, Bace1, Bbs1, Bbs4, Bbs5, Bcl2l2, Bdnf,
Bicd2, Brd7, C3, Cacna1a, Cadps2, Calhm2, Caln1, Camk1g, Camk2a, Camk4, Camsap2, Caprin1, Capza2, Cav1, Cc2d1a, Ccdc88a, Ccnd2, Cd47, Cend1, Cers1, Chmp2b, Chrng, Clstn1, Cmya5, Cntn1,
Coq9, Cpeb3, Cpeb4, Cpne6, Cpt1c, Crlf3, Csmd3, Cul3, Cyfip2, Dab2ip, Dact1, Dbn1, Dgcr8, Dgkg, Dipk1c, Dlg4, Dlgap2, Dnajc30, Dnm1, Dnm1l, Dpysl2, Dpysl5, Dusp1, Dync1li1, Ehmt1,
Eif4h, Elfn1, Elp2, Elp6, Fgf13, Filip1, Fmr1, Foxo6, Foxp2, Frmd5, Ftsj1, Gabrb3, Gas1, Git1, Gpr158, Gpr88, Gprasp2, Gprin3, Gria1, Grid2, Grin2b, Grin2d, Grin3a, Grn, Herc2,
Hivep2, Hnrnph2, Homer1, Inka2, Ip6k3, Ireb2, Jade2, Jam2, Kalrn, Kansl1, Kcnj6, Kctd13, Kdm5c, Kidins220, Kif14, Kif20b, Kif21b, Kif3b, Kif4, Klhl17, Kndc1, Litchi, Lrfn2, Lrrc7, Lrrk2,
Lrrtm1, Lrrtm3, Lzts1, Map1a, Map1b, Mapk8ip2, Mapt, Marveld1, Mcf2, Mdga2, Mecp2, Micu1, Mir501, Mmp9, Mov10, Mtcl1, Mvp, Myh10, Myo5a, Myt1l, Nedd4, Nedd9, Nenf, Nexmif, Nos1,
Npc1, Nptn, Nr1d1, Nrn1, Nrp2, Nsmf, Ntrk2, Ophn1, Otc, Otud7a, Pak2, Pak3, Pcdh9, Phf21b, Pik3r4, Plaa, Plxna2, Pogz, Ppara, Prex2, Prickle3, Prkab1, Prkcg, Prmt8, Prss12,
Rab10, Rab39b, Rbfox3, Rem2, Rhot1, Rnf112, Rock2, Rora, Rps6ka3, Rps6ka5, Sacs, Scn1a, Sctr, Scyl1, Sema6a, Septin7, Setd1a, Sez6, Shank2, Shank3, Skor2, Slc12a5, Slc25a46, Slc39a8, Smc3,
Sorbs2, Spart, Sptbn2, Srcin1, Srgap2, Srgap3, Stau1, Stk38l, Stub1, Supt16, Susd4, Svbp, Syngap1, Tafa2, Tafa5, Tanc1, Tbc1d24, Thoc2, Tmem108, Tmem59, Tor1a, Trap1, Trp73, Trpc3, Tsc2,
Tspan7, Tuba1a, Twnk, Ube3a, Ube3b, Upf3b, Vcp, Vim, Vrk2, Vrk3, Wdr81, Ythdf1, Ywhaz, Zdhhc8, Zfp212, Zfp423, Zfp804a

Exact source: MP:0008143
